# ubiquitin-dependent protein catabolic process via the C-end degron rule pathway

Organism: Caenorhabditis elegans
Source: Gene Ontology annotations
Aspect: biological process
Evidence codes: IBA biological aspect of ancestor

The chemical reactions and pathways resulting in the breakdown of a protein or peptide covalently tagged with ubiquitin, via the DesCEND (destruction via C-end degron) pathway. In the DesCEND pathway, C-terminal residues (C-end degrons) in substrates are recognized by Cul2-RING and Cul4-RING E3 ligases, whereupon the substrates are linked to ubiquitin and then delivered to the proteasome for degradation. C-end degrons can be present in full-length proteins, truncated proteins or proteolytically cleaved forms.

Genes annotated directly (2):
- elb-1 (Ubiquitin-like domain-containing protein): involved in, IBA
- cul-2 (Cullin-2): involved in, IBA

Identifier: GO:0140627
Synonyms: DesCEND
Parent terms: is a proteasome-mediated ubiquitin-dependent protein catabolic process
